# GOBP_REGULATION_OF_TRANSCRIPTION_BY_RNA_POLYMERASE_III

Organism: Mus musculus
Source: MSigDB 2026.2.Mm, GO biological process

regulation of transcription by RNA polymerase III

Members (28):
- Ar (androgen receptor)
- Baz1b (bromodomain adjacent to zinc finger domain, 1B)
- Bdp1 (B double prime 1, subunit of RNA polymerase III transcription initiation factor IIIB)
- Brf1 (BRF1, RNA polymerase III transcription initiation factor 90 kDa subunit)
- Brf2 (BRF2, RNA polymerase III transcription initiation factor 50kDa subunit)
- Chd8 (chromodomain helicase DNA binding protein 8)
- Ddx21 (DExD box helicase 21)
- Dek (DEK proto-oncogene)
- Dhx36 (DEAH-box helicase 36)
- Ell (elongation factor RNA polymerase II)
- Ercc6 (excision repair cross-complementing rodent repair deficiency, complementation group 6)
- Foxa2 (forkhead box A2)
- Ice1 (interactor of little elongation complex ELL subunit 1)
- Ice2 (interactor of little elongation complex ELL subunit 2)
- Inhba (inhibin beta-A)
- Maf1 (MAF1 homolog, negative regulator of RNA polymerase III)
- Mtor (mechanistic target of rapamycin kinase)
- Mybbp1a (MYB binding protein (P160) 1a)
- Myo1c (myosin IC)
- Nab2 (Ngfi-A binding protein 2)
- Prdx5 (peroxiredoxin 5)
- Rptor (regulatory associated protein of MTOR, complex 1)
- Setd5 (SET domain containing 5)
- Sf3b1 (splicing factor 3b, subunit 1)
- Ski (ski proto-oncogene)
- Smarca5 (SNF2 related chromatin remodeling ATPase 5)
- Tbp (TATA box binding protein)
- Zc3h8 (zinc finger CCCH type containing 8)

Exact source: GO:0006359
